# positive regulation of neutrophil activation (GO:1902565)

Organism: Homo sapiens
Source: miEAA, GO Annotations indirect mature

microRNAs (4):
hsa-miR-198, hsa-miR-455-3p, hsa-miR-526b-5p, hsa-miR-5584-3p
